lag-1
Caenorhabditis elegans, WormEnrichr library Gene Interaction Hubs BioGRID 2018

Set type: interaction partners of the named gene

Genes (11):
bar-1, clk-2, daf-2, egl-15, glp-1, let-23, let-60, sel-12, sem-5, sma-6, sos-1
